# GCM2 (GCM transcription factor 2)

Organism: Homo sapiens
Source: ChEA3 tissue library, endocrine glands
Content: genes co-expressed with the factor in samples of this tissue

Co-expressed genes (300):
NLRP5, EPB41L3, KLF17P2, MORN5, AC006994.3, SYCP2L, RAPGEF5, TM4SF5, SLC36A1, PTN, DMRT2, CXCL16, RAB15, CASR, KLHDC7B, PTPN23, STEAP3, PCDHAC2, ESRRG, KIF13B, CRACD, ALDH3B2, ADGRG2, VMO1, FBLN1,
RNF217, MCC, CLEC2L, GREM2, CD59, CFAP95, TINF2, BSPRY, EPHA1, SYT12, SLC7A7, PLCL1, PAX1, IPMK, ACSL3, GATA3, PVALB, SIX1, RCAN1, TDRKH, PLCB1, CXCL10, PCDHAC1, KANSL1L, LRRC61,
TNFRSF18, CD109, HSPB8, MAFB, ADAM23, PTH, RP1-128M12.3, EPHA7, CGN, FAM25C, LOC102723475, GLTPD2, PPM1H, CCDC86, GPR160, FOXL2, MAP7, KIAA1549L, CD4, EMX1, UPK3A, VDR, SMKR1, DOP1B, TMED10P2,
ARHGEF37, SYK, RP11-1223D19.5, CLIC6, OSGIN2, PRLR, PDZD8, CISD1, SLC7A8, TMEM61, SPTB, PLA2G4A, KCNJ13, AC013461.1, RTN1, EFCAB14, GCNT1, BX842568.1, SGK1, FRMPD4, ESPN, ZBED10P, GBP2, MBP, ZMYND15,
HMGXB3, MICOS10-NBL1, ENPEP, GAD1, POU2AF2, RAB11FIP5, SOCS2, ARHGAP44, RAB19, OR10AC1, MYO6, MGAT4A, TNFSF10, ARF3, STXBP5, MYO5A, ROR1, RP11-407N17.3, NUCB2, FILIP1L, CFB, MYBPC2, TC2N, TBC1D1, DNAH11,
S100A11, KL, CADM4, SEPTIN5, DENND1C, NUCB1, ZNF664, LRRC10B, RNF225, GPR88, RALB, DSC2, CH507-210P18.3, INPP1, CHDH, DCAF12L2, RP11-651K21.1, PACS1, YPEL2, EPOP, SLC6A1, KRT40, MSX2, COBL, DCTN1,
PGM5P4, LYNX1, HCG4P3, RLN1, LRP10, ERP29, ANXA7, EPN3, LGI2, PTPRD, IGFL3, IL17RD, PLAT, FAM107B, TPSP2, CHRNA4, EI24, IRX3, DIRAS1, SLC17A5, PLA1A, ATP6AP2, FMO5, ID2, BX842568.2,
ROR2, HDGFP1, NCKIPSD, XXBAC-BPG116M5.17, NDRG1, AHCYL1, ATP7B, SPMIP3, KRT39, SIGLEC5, STT3A, GMIP, TNIP1, MSS51, EYA2, PALLD, MAGEB17, EEIG1, ACTN4, CTD-2547E10.3, PRKCG, PGCKA1, CFAP144, RP11-730A19.9, C10orf71,
SLC4A2, ACVR1B, ABCG4, GUCY1B1, DSG2, GLS, CHGA, PRSS22, LACC1, SV2A, FBXO2, TAPBP, DHRS7, HLA-A, WWP1, ATP5PBP5, TJP2, AP000322.53, CH507-396I9.3, AMOT, RIMS3, TTC22, CDC50A, SPOCK3, GPX2,
DMRT3, WDTC1, AC079325.6, POU2F3, LYPD6B, EZR, RAB6C, RCBTB1, EMILIN2, RAB17, CAB39L, EHF, REXO2, HSFX1, RP11-420K14.3, SREBF2, ZC4H2, PIK3C2G, TIGD4, WI2-1896O14.1, ENTREP2, ANKRD34B, ETS2, HCAR1, RPS15AP36,
MAGEE1, SELENOI, RP11-696F10.1, ATP1B1, B4GALNT3, STK38L, GPR162, KIF5B, ARL6, PTGES, LRRFIP1, HMCES, PHC1P1, ITGAV, SCRN1, SHTN1, GAREM2, CTD-2331H12.5, HMGA1P8, ALCAM, EIF2AK1, H1-0, ZBTB45P2, CCDC160, SLC28A3,
MLLT6, PALM3, OSTF1, N4BP3, AF186192.5, OR56B4, SPATA17, GIGYF2, HOOK1, CNNM3, NKAIN2, CNTNAP5, FGF19, PRSS21, BCL2L2, ANO6, PRR18, PDE4A, CITED2, XXBAC-BPG248L24.10, RPL39P36, TMEM127, FBP1, TEAD3, CYB561
